Structure: hyp7
Species: Caenorhabditis elegans
Database: WormBase anatomy annotations
Description: Postembryonic large hypodermal syncytium
Identifier: WBbt:0004600
Parent terms: is a hyp7 precursor cell

Genes expressed here (1):
- elt-1 (GATA-type domain-containing protein;Transcription factor elt-1): WBPaper00053295
